# hydrogen ion transmembrane transporter activity (GO:0015078)

Organism: Caenorhabditis elegans
Source: WormEnrichr library Coexpression Predicted GO Molecular Function 2018
Set type: genes predicted for the term from their co-expression with genes already linked to it

Genes (151):
aat-6, abhd-3.2, AC3.5, acl-7, acox-1.4, adk-1, ads-1, aldo-1, alh-12, alh-6, amt-4, anmt-2, apy-1, aqp-7, aqp-8, asb-2, asg-2, asp-1, asp-2, atp-5, B0303.11, bca-2, bcat-1, best-14, C04E12.4,
C14H10.3, C18B2.5, C31H5.6, C45E5.1, C46G7.1, cah-4, cept-1, cpna-1, cpr-5, cpz-2, cri-3, csq-1, ctsa-2, ctsa-3.1, cyc-2.1, cyn-1, daf-22, dhcr-24, dhs-3, dnpp-1, dpyd-1, ech-5, elo-1, elo-2, eppl-1,
etfa-1, exc-15, F09E5.3, F35H10.10, F56F10.1, fard-1, gcp-2.1, gcst-1, gldc-1, glt-1, gly-8, got-1.2, gsnl-1, gst-36, gta-1, haao-1, haf-4, haf-9, hpd-1, hpo-8, inx-15, inx-16, ipgm-1, ipp-5, K12H4.7,
kat-1, kin-2, kvs-5, lev-11, mai-2, mca-2, mct-3, mct-4, mdh-1, mdh-2, mev-1, mpc-1, mup-2, mxl-3, myrf-1, nduf-7, nduf-9, ndus-8, nep-2, nhx-2, nkb-3, ntfc-1, oatr-1, pcp-1, pcp-2,
pcp-3, pcp-4, pept-1, pgk-1, pmt-2, prdh-1, R07E3.1, rhr-1, saeg-1, sdha-1, sdhd-1, slc-25A10, slc-36.2, smd-1, soc-2, spl-1, swt-7, T10H10.2, T16G12.1, T27E9.2, tba-4, tdo-2, tnt-2, tpi-1, trak-1,
ucr-1, ugt-16, ugt-17, ugt-48, unc-15, vha-1, vha-11, vha-12, vha-13, vha-14, vha-16, vha-4, vha-5, vha-6, vha-9, wah-1, Y16B4A.2, Y22D7AL.10, Y32F6A.4, Y32F6B.1, Y47G6A.19, Y7A5A.1, ZC434.9, zip-3, zipt-13,
zyx-1
